Organism: Rattus norvegicus
Source: Gene Ontology annotations
Aspect: cellular component
Evidence codes: IBA biological aspect of ancestor; IDA direct assay; IEA electronic annotation; ISO sequence orthology; ISS sequence or structural similarity

Genes annotated directly (19):
- Phlpp2 (PH domain and leucine rich repeat protein phosphatase 2): located in, IDA PMID:20089132
- Pde6a (phosphodiesterase 6A): is active in, IBA | located in, ISS
- Prph (peripherin): located in, ISO
- Prcd (photoreceptor disc component): located in, IEA; ISO
- Cdhr1 (cadherin-related family member 1): located in, ISO
- Gucy2e (guanylate cyclase 2E): is active in, IBA; IEA; ISO | located in, IDA PMID:9153227; IEA; ISO
- Pde6h (phosphodiesterase 6H): is active in, IBA
- Pde6g (phosphodiesterase 6G): is active in, IBA
- Gnb1 (G protein subunit beta 1): located in, IDA PMID:11931744
- Cnga1 (cyclic nucleotide gated channel subunit alpha 1): located in, ISO
- Cngb1 (cyclic nucleotide gated channel subunit beta 1): located in, ISS; IEA; ISO
- Guca1a (guanylate cyclase activator 1A): is active in, IEA; ISO
- Prom1 (prominin 1): located in, IEA; ISO
- Ank3 (ankyrin 3): is active in, ISO | located in, ISS; ISO
- Pde6b (phosphodiesterase 6B): is active in, IBA | located in, ISS
- Gnb3 (G protein subunit beta 3): located in, ISS
- Gucy2f (guanylate cyclase 2F): located in, IDA PMID:9153227
- Rho (rhodopsin): located in, IDA PMID:2209754; ISS; ISO
- Rom1: located in, IEA; ISO

Shown not to apply (1):
- Rdh11 (retinol dehydrogenase 11): located in, ISO

GO term: photoreceptor outer segment membrane
The membrane surrounding the outer segment of a vertebrate photoreceptor.
Identifier: GO:0042622
Parent terms: is a ciliary membrane; part of photoreceptor outer segment
